Kinase: FGFR2 (fibroblast growth factor receptor 2)
Species: Homo sapiens
Database: KEA3, PhosphoSitePlus 2021 library
Content: substrates from PhosphoSitePlus

Substrates (4):
PTEN CTNNB1 FGFR2 GRB2
